Relations of Homo sapiens TIFA in curated interaction databases, through Pathway Commons

TIFA interacts with ALPK1 (BioGRID) [PMID 36098982]; AP1M1 (IntAct/BioGRID/HPRD) [PMID 16189514, 25416956, 32296183]; ARHGEF39 (IntAct/BioGRID) [PMID 25416956, 31515488]; BIRC2 (BioGRID) [PMID 35089437, 36098982]; CD6 (BioGRID) [PMID 33961781]; DDX39A (BioGRID) [PMID 32393512]; DVL2 (IntAct/BioGRID/HPRD) [PMID 16189514, 27107012]; ELAVL1 (BioGRID) [PMID 19322201]; GPR156 (IntAct/BioGRID) [PMID 28514442, 33961781]; GSDME (IntAct/BioGRID) [PMID 32296183]; H2AX (BioGRID) [PMID 29581234]; HIRA (BioGRID) [PMID 27217568]; IRAK1 (BioGRID/HPRD) [PMID 12566447]; KANK2 (IntAct/BioGRID) [PMID 32296183]; LNX1 (IntAct/BioGRID/HPRD) [PMID 16189514, 29892012]; LNX2 (IntAct/BioGRID) [PMID 27107012]; NIF3L1 (IntAct/BioGRID) [PMID 16189514]; NTAQ1 (IntAct/BioGRID) [PMID 32296183]; NUDT18 (IntAct/BioGRID/HPRD) [PMID 16189514]; NXF1 (IntAct/BioGRID) [PMID 25416956, 32296183]; PGRMC2 (HPRD) [PMID 16189514]; PRKAA2 (IntAct/BioGRID) [PMID 32296183]; RIPPLY3 (IntAct/BioGRID) [PMID 32296183, 33961781]; RPL9 (IntAct/BioGRID) [PMID 25416956, 32296183]; RPL9P7 (IntAct/BioGRID) [PMID 25416956, 32296183].
TIFA interacts with RPL9P8 (IntAct/BioGRID) [PMID 25416956, 32296183]; RPS27A (DIP) [PMID 26068852]; SDCBP (IntAct/BioGRID) [PMID 25416956, 27107012, 32296183]; SDCBP2 (IntAct/BioGRID/HPRD) [PMID 16189514, 25416956, 27107012]; TIFAB (IntAct/HPRD) [PMID 15047173, 32101751]; TNFAIP3 (BioGRID) [PMID 35089437]; TNFAIP8 (IntAct/BioGRID) [PMID 25416956]; TRAF1 (IntAct/BioGRID) [PMID 27107012]; TRAF2 (IntAct/BioGRID/HPRD) [PMID 11798190, 16189514, 21516116, 25416956, 29581234, 32296183 and 2 more]; TRAF3 (BioGRID) [PMID 35089437]; TRAF6 (IntAct/DIP/BioGRID/HPRD) [PMID 12566447, 26068852, 27107012, 30378729, 36098982]; TUT4 (IntAct/BioGRID) [PMID 16643855]; TXN2 (IntAct/BioGRID) [PMID 25416956]; UBA52 (DIP) [PMID 26068852]; UBB (DIP) [PMID 26068852]; UBC (IntAct/DIP/BioGRID) [PMID 26068852, 36098982].